# small basioccipital bone

Organism: Mus musculus
Source: Mouse Genome Informatics, Mammalian Phenotype annotations of single-gene genotypes

reduced size of the bone in the base of the cranium, frequently forming a part of the occipital in the adult, but usually distinct in the young

Genes whose perturbation gives this phenotype (9):
- Fgfrl1 (fibroblast growth factor receptor-like 1): Fgfrl1<tm1.1Ptew>/Fgfrl1<tm1.1Ptew> PMID:19383940
- Foxc2 (forkhead box C2): Foxc2<tm1Blh>/Foxc2<tm1Blh> PMID:9106663
- Hhat (hedgehog acyltransferase): Hhat<Tg(TFAP2A-cre)1Will>/Hhat<Tg(TFAP2A-cre)1Will> PMID:23055936
- Ltbp1 (latent transforming growth factor beta binding protein 1): Ltbp1<tm1Rawe>/Ltbp1<tm1Rawe> PMID:17950478
- Nedd4 (neural precursor cell expressed, developmentally down-regulated 4): Nedd4<Gt(XA209)Byg>/Nedd4<Gt(XA209)Byg> PMID:24080509
- Nkx3-2 (NK3 homeobox 2): Nkx3-2<tm1Bobh>/Nkx3-2<tm1Bobh> PMID:10449756
- Ski (ski proto-oncogene): Ski<tm1Cco>/Ski<tm1Cco> PMID:9284043
- Tbx15 (T-box 15): Tbx15<tm1Akis>/Tbx15<tm1Akis> PMID:15652702
- Wnt9a (WNT family member 9A): Wnt9a<tm1.1Chha>/Wnt9a<tm1.1Chha> PMID:16818445; Wnt9a<tm2Chha>/Wnt9a<tm2Chha> PMID:16818445

Further genes annotated to more specific terms (1):
- Memo1 (mediator of cell motility 1)

Identifier: MP:0004447
Synonyms: decreased basioccipital bone size; reduced basioccipital bone size
Parent terms: is a abnormal basioccipital bone morphology
Child terms with annotated genes: basioccipital bone hypoplasia (2)
